Organism: Xenopus tropicalis
Source: Gene Ontology annotations
Aspect: biological process
Evidence codes: IBA biological aspect of ancestor; IEA electronic annotation

Genes annotated directly (2):
- camk2a (calcium/calmodulin dependent protein kinase (CaM kinase) II alpha): acts upstream of or within, IEA
- plcb1 (phospholipase C beta 1): involved in, IBA

Further genes annotated to more specific terms (3):
cpeb3 egr1 rgs14

GO term: memory
The activities involved in the mental information processing system that receives (registers), modifies, stores, and retrieves informational stimuli. The main stages involved in the formation and retrieval of memory are encoding (processing of received information by acquisition), storage (building a permanent record of received information as a result of consolidation) and retrieval (calling back the stored information and use it in a suitable way to execute a given task).
Identifier: GO:0007613
Parent terms: is a learning or memory
Child terms with annotated genes: long-term memory (3)
